Organism: Homo sapiens
Source: miEAA, NPInter mature

microRNAs (4):
- hsa-miR-125a-3p
- hsa-miR-362-5p
- hsa-miR-371a-3p
- hsa-miR-500b-5p

microRNA set: EHHADH-AS1
